# Kcnv1

Organism: Mus musculus
Source: miEAA, miRTarBase mature

microRNAs (3):
- mmu-miR-743a-3p
- mmu-miR-743b-3p
- mmu-miR-758-3p
